GO term: trigeminal ganglion development
Species: Sus scrofa
Database: Gene Ontology annotations
Description: The process whose specific outcome is the progression of a trigeminal ganglion over time, from its formation to the mature structure.
Identifier: GO:0061551
Parent terms: is a cranial ganglion development
Aspect: biological process
Evidence codes: IEA electronic annotation

Genes annotated directly (3):
- NRP1 (neuropilin 1): involved in, IEA
- NRP2 (neuropilin 2): involved in, IEA
- SIX4 (SIX homeobox 4): involved in, IEA
